Gene list: Adventitial Fibroblast CL0000057
Species: Homo sapiens
Database: Enrichr library Azimuth Cell Types 2021
Set type: marker genes of a cell type
Resource: https://azimuth.hubmapconsortium.org/

Genes (10):
- FBLN1 (fibulin 1)
- USP53 (ubiquitin specific peptidase 53)
- PIK3R1 (phosphoinositide-3-kinase regulatory subunit 1)
- DCN (decorin)
- CCDC80 (coiled-coil domain containing 80)
- SFRP2 (secreted frizzled related protein 2)
- SCARA5 (scavenger receptor class A member 5)
- LAMA2 (laminin subunit alpha 2)
- C3 (complement C3)
- IGFBP6 (insulin like growth factor binding protein 6)
